# nuclear receptor-mediated glucocorticoid signaling pathway

Organism: Bos taurus
Source: Gene Ontology annotations
Aspect: biological process
Evidence codes: IEA electronic annotation

A nuclear receptor-mediated signaling pathway initiated by a glucocorticoid binding to an intracellular receptor of the nuclear receptor protein family, and ending with regulation of a downstream cellular process, e.g. transcription.

Genes annotated directly (3):
- NEDD4 (NEDD4 E3 ubiquitin protein ligase): involved in, IEA
- NR3C1 (nuclear receptor subfamily 3 group C member 1): involved in, IEA
- YWHAH (tyrosine 3-monooxygenase/tryptophan 5-monooxygenase activation protein eta): involved in, IEA

Identifier: GO:0042921
Synonyms: intracellular glucocorticoid receptor signaling pathway
Parent terms: is a nuclear receptor-mediated corticosteroid signaling pathway
